Organism: Canis lupus familiaris
Source: Gene Ontology annotations
Aspect: biological process
Evidence codes: IEA electronic annotation

Genes annotated directly (2):
- NUS1 (NUS1 dehydrodolichyl diphosphate synthase subunit): involved in, IEA
- ARV1 (ARV1 homolog, fatty acid homeostasis modulator): involved in, IEA

Further genes annotated to more specific terms (5):
- A0A8I3S7N3
- SCP2 (sterol carrier protein 2)
- LDLRAP1 (low density lipoprotein receptor adaptor protein 1)
- LOC100687983 (annexin A2-like)
- ANXA2 (annexin A2)

GO term: regulation of intracellular cholesterol transport
Any process that modulates the frequency, rate or extent of the directed movement of cholesterol within cells.
Identifier: GO:0032383
Parent terms: is a regulation of cholesterol transport; is a regulation of intracellular sterol transport
Regulates: regulates intracellular cholesterol transport
Child terms with annotated genes: positive regulation of intracellular cholesterol transport (5)
